normal mitotic G2 DNA damage checkpoint during cellular response to UV
Schizosaccharomyces pombe, PomBase single-locus phenotype annotations

A cell cycle checkpoint phenotype in which the mitotic G2 DNA damage checkpoint is normal (i.e. indistinguishable from wild type) when the cell is exposed to ultraviolet light. The mitotic G2 DNA damage checkpoint negatively regulates progression through the G2/M transition of the mitotic cell cycle in response to DNA damage.

Identifier: FYPO:0005299
Synonyms: normal G2 DNA damage checkpoint during cellular response to UV during mitotic cell cycle; normal mitotic G2 DNA damage checkpoint activation during cellular response to UV; normal mitotic G2 DNA damage checkpoint during cellular response to ultraviolet light; normal mitotic G2 DNA damage checkpoint during cellular response to UV during vegetative growth
Parent terms: is a normal mitotic DNA damage checkpoint during cellular response to UV; is a normal mitotic G2 DNA damage checkpoint
Child terms with annotated genes: normal mitotic G2 DNA damage checkpoint during cellular response to UV during mitotic S phase (2)

Genes whose perturbation gives this phenotype (2):
- mre11 (Mre11 nuclease): mre11delta (deletion, microscopy) PMID:26652183
- chk1 (protein kinase Chk1): chk1-S367A (amino_acid_mutation, Not assayed or wild type, microscopy) PMID:11553781

Further genes annotated to more specific terms (2):
- rev1 (deoxycytidyl transferase Rev1)
- rev3 (DNA polymerase zeta catalytic subunit Rev3)
